Organism: Homo sapiens
Source: Enrichr library GeDiPNet 2023
Set type: genes associated with a disease
Resource: http://gedipnet.bicnirrh.res.in/

Genes (24):
- CACNA2D2 (calcium voltage-gated channel auxiliary subunit alpha2delta 2)
- CAT (catalase)
- CCK (cholecystokinin)
- DRD1 (dopamine receptor D1)
- DRD2 (dopamine receptor D2)
- DRD3 (dopamine receptor D3)
- FOSB (FosB proto-oncogene, AP-1 transcription factor subunit)
- GAD1 (glutamate decarboxylase 1)
- GCH1 (GTP cyclohydrolase 1)
- GDNF (glial cell derived neurotrophic factor)
- HOMER1 (homer scaffold protein 1)
- KCNMA1 (potassium calcium-activated channel subfamily M alpha 1)
- KMT2B (lysine methyltransferase 2B)
- NKX2-1 (NK2 homeobox 1)
- PDYN (prodynorphin)
- PENK (proenkephalin)
- PNKD (PNKD metallo-beta-lactamase domain containing)
- PRRT2 (proline rich transmembrane protein 2)
- RASGRF1 (Ras protein specific guanine nucleotide releasing factor 1)
- RGS9 (regulator of G protein signaling 9)
- SCN2A (sodium voltage-gated channel alpha subunit 2)
- SCN8A (sodium voltage-gated channel alpha subunit 8)
- SLC2A1 (solute carrier family 2 member 1)
- TH (tyrosine hydroxylase)

Gene list: Dyskinesia
